Sparse lateral eyebrow
Homo sapiens, DisGeNET, all sources

UMLS: C1857206
Class: Finding

Score 0.1 to 0.3 (20):
HNRNPK LIG4 NECTIN1 RAP1A RAP1B TBX3 TRPS1 KDM6A KMT2D PQBP1 LPAR6 IRX5 NSUN2 WDR26 KRT71 TWIST2 KRT74 EDARADD KRT25 LIPH
